Organism: Homo sapiens
Source: Enrichr library Rummagene kinases
Set type: gene sets mined from supplementary tables of open-access papers
Resource: https://rummagene.com/

Genes (22):
- DDRGK1 (DDRGK domain containing 1)
- AP5S1 (adaptor related protein complex 5 subunit sigma 1)
- MRPS26 (mitochondrial ribosomal protein S26)
- SRXN1 (sulfiredoxin 1)
- PTPRA (protein tyrosine phosphatase receptor type A)
- VPS16 (VPS16 core subunit of CORVET and HOPS complexes)
- SDCBP2 (syndecan binding protein 2)
- NOP56 (NOP56 ribonucleoprotein)
- ATRN (attractin)
- NSFL1C (NSFL1 cofactor)
- ITPA (inosine triphosphatase)
- IDH3B (isocitrate dehydrogenase (NAD(+)) 3 non-catalytic subunit beta)
- SIRPD (signal regulatory protein delta)
- SIRPA (signal regulatory protein alpha)
- CPXM1 (carboxypeptidase X, M14 family member 1)
- SNPH (syntaphilin)
- PCED1A (PC-esterase domain containing 1A)
- FKBP1A (FKBP prolyl isomerase 1A)
- FKBP1C (FKBP prolyl isomerase family member 1C)
- FAM110A (family with sequence similarity 110 member A)
- SPEF1 (sperm flagellar and cilia associated 1)
- TGM6 (transglutaminase 6)

Gene list: PMC2742312-1479-7364-3-3-221-S3.PDF-389-CSNK2A1 CSNK2A1
Study: PMC2742312
